Organism: Homo sapiens
Source: LncTarD

Positively regulated targets (1):
- DUSP1 (dual specificity phosphatase 1): Pancreatic cancer, ceRNA(miR-3924), cell proliferation(+);cell migration(+);cell invasion(+);cell cycle(+); PMID 31767833

Regulator (lncRNA or gene): LINC01111 (long independently transcribed non-coding RNA 1111)
